Heart development
Homo sapiens, Harmonizome dataset WikiPathways Pathways 2024

The process whose specific outcome is the progression of the heart over time, from its formation to the mature structure. The heart is a hollow, muscular organ, which, by contracting rhythmically, keeps up the circulation of the blood. (Gene Ontology, GO_0007507)

Link: https://www.wikipathways.org/pathways/WP1591.html
Set type: pathway
Association: protein-pathway associations from curated pathways
Measurement: association by literature curation

Genes (44):
BHLHE40, BMP10, BMP2, BMP4, BMPR1A, BMPR2, CTNNB1, ERBB3, FGF10, FGF8, FOXA2, FOXC1, FOXC2, FOXH1, GATA4, GATA6, HAND1, HAND2, HEY1, HEY2, IRX4, ISL1, MAPK1, MEF2C, NFATC1,
NFATC2, NFATC3, NFATC4, NKX2-5, NOTCH1, PITX2, PTPN11, SHH, SMAD1, SMAD4, SMYD1, SRF, TBX1, TBX2, TBX20, TBX5, VEGFA, VEGFB, VEGFC
